negative regulation of proteolysis
Homo sapiens, Harmonizome dataset GO Biological Process Annotations 2023

Any process that stops, prevents, or reduces the frequency, rate or extent of the hydrolysis of a peptide bond or bonds within a protein. (Gene Ontology, GO_0045861)

Link: http://amigo.geneontology.org/amigo/term/GO_0045861
Set type: biological process
Association: gene-biological process associations from curated gene annotations
Measurement: association by literature curation

Genes (42):
CST7, CDK5, PTPN3, DNAJC1, F2, CSTA, KNG1, PRNP, USP17L2, CST3, TRIM21, AKT1, INS, SERPINB4, CST4, TIMP3, CSTB, EPPIN, EPHA4, SNX12, GAS1, NLRP7, MAGEA3, TM4SF20, IL10,
SERPINE2, HDAC6, CLN8, ECM1, ACP4, BAG6, TIMP1, PLAT, CTSB, EFNA1, LRRK2, ROCK1, CHAC1, CLN3, SERPINB3, TIMP4, TIMP2
